Disease: Methylcobalamin deficiency type cblE
Species: Homo sapiens
Database: Orphanet rare diseases and associated genes
Identifier: ORPHA:2169
Parent terms: is a Homocystinuria without methylmalonic aciduria; is a Rare syndromic intellectual disability without multiple congenital anomalies/dysmorphic syndrome

Associated genes (1):
- MTRR (5-methyltetrahydrofolate-homocysteine methyltransferase reductase): disease-causing germline mutation(s), PMID:20301503
